Gene list: Complement Alternative Pathway
Species: Homo sapiens
Database: Enrichr library Elsevier Pathway Collection
Set type: genes taking part in a curated pathway
Resource: http://www.transgene.ru/disease-pathways/

Genes (14):
CFH, C7, CFD, CFP, CFB, C5, CR2, C5AR2, CFI, C3, C5AR1, C6, C8A, C9
